Organism: Homo sapiens
Source: miEAA, miRTarBase mature

microRNAs (23):
hsa-let-7b-5p, hsa-miR-101-3p, hsa-miR-1260b, hsa-miR-1265, hsa-miR-155-5p, hsa-miR-190a-3p, hsa-miR-3152-3p, hsa-miR-3937, hsa-miR-423-5p, hsa-miR-4493, hsa-miR-4672, hsa-miR-4789-5p, hsa-miR-552-3p, hsa-miR-5702, hsa-miR-582-5p, hsa-miR-605-3p, hsa-miR-6126, hsa-miR-6504-3p, hsa-miR-6768-5p, hsa-miR-6864-5p, hsa-miR-769-3p, hsa-miR-8070, hsa-miR-8080

microRNA set: CD81
